GO term: negative regulation of synaptic transmission, dopaminergic
Species: Xenopus tropicalis
Database: Gene Ontology annotations
Description: Any process that stops, prevents, or reduces the frequency, rate or extent of dopaminergic synaptic transmission, the process of communication from a neuron to another neuron across a synapse using the neurotransmitter dopamine.
Identifier: GO:0032227
Synonyms: down regulation of synaptic transmission, dopaminergic; down-regulation of synaptic transmission, dopaminergic; downregulation of synaptic transmission, dopaminergic
Parent terms: is a regulation of synaptic transmission, dopaminergic; is a negative regulation of synaptic transmission
Regulates: negatively regulates synaptic transmission, dopaminergic
Aspect: biological process
Evidence codes: IBA biological aspect of ancestor

Genes annotated directly (1):
- pmch (pro-melanin concentrating hormone): involved in, IBA
